Transcription factor: Sox10 (SRY-box transcription factor 10) (part 1 of 2)
Species: Rattus norvegicus
Database: UniBind robust binding sites
Method: ChIP-seq peaks with a well-placed motif match, within 1000 bases of a transcription start site

Genes with a site, most supported first (3324):
T2, Mag, Peg12, Sox6, Tfap4, Eci1, Bricd5, Rnf130, ENSRNOG00000061210, Slc36a1, Eif4a1, Zfp652, Cnp, Rpl27, Adam11, Abca8a, Smim5, Tmc6, Slc25a10, Hspa13, Rcan1, Apod, ENSRNOG00000056307, Hectd4, Ssh1,
Vangl2, Akt3, Zbtb18, Mtf2, Rell1, ENSRNOG00000051263, Psapl1, Gal3st1, Arhgef40, Cmtm5, Dux4, Stox2, Mtmr7, ENSRNOG00000061819, ENSRNOG00000054572, ENSRNOG00000051991, Serpinb1a, ENSRNOG00000057608, Zfp24, Sult5a1, ENSRNOG00000057200, LOC147996135, Pmp2, Pld1, ENSRNOG00000041989,
ENSRNOG00000051361, Gstm7, Atxn7l2, Gpsm2, Papss1, Rap1gds1, Ddr1, Col11a2, Slx9, Lrrc75b, Ank3, Lama4, Nek6, Ermn, Wipf1, ENSRNOG00000058999, Shc4, Ghrh, Slc35c2, Col9a3, Ppdpf, Napepld, Rbm48, Pex1, Slc25a13,
Ezh2, Chn2, Magi1, Tspan11, Etv6, Sox5, Unc13b, Tmem268, ENSRNOG00000057723, ENSRNOG00000059390, 2510039O18Rikl, Agmo, Rps17l1, Plekhg3, Vash1, Dglucy, Itgb8, Sirt6, Dram1, Plec, Rpl3, Snord43, ENSRNOG00000059190, Grap2, Efcab6,
Znf740, Aaas, Hepacam, Phldb1, Tmprss5, Mapk6, Tmod2, ENSRNOG00000060605, Amotl2, Tf, Rbm5, Rbms3, Kcnh8, Tnfrsf21, Dock10, Ppip5k2, Ddx3x, Qki, Leng8, Ap2s1, Clasrp, Ctu1, Ppp6r3, Cfl1, Vps51,
Rcor2, Psat1, Rfk, Pabir1, Pten, Btaf1, Ndufb8, Cuedc2, Ins1, ENSRNOG00000003721, Uqcc4, Skp1, Tp53, Wscd1, Dph1, Git1, C10h17orf75, Gdpd1, ENSRNOG00000055105, ENSRNOG00000053959, ENSRNOG00000058438, LOC120095489, ENSRNOG00000057333, Mrps23, Kpna2,
H3f3b, Sphk1, Tbcd, Nrip1, Itgb5, Eif2b5, Actl6b, Por, Sfswap, Ubc, Bcl7a, ENSRNOG00000057941, C12h12orf43, Svop, Hps4, Tsn, Shisa4, Csrp1, ENSRNOG00000048051, ENSRNOG00000062178, Acbd6, ENSRNOG00000051303, Sdhc, Mpz, ENSRNOG00000004553,
Dusp10, LOC145788559, G3bp2, ENSRNOG00000057440, ENSRNOG00000025509, ENSRNOG00000061254, Emid1, Mdh1, Wdpcp, Pus10, Pex13, Rtn4, Ndrg2, Dpysl2, ENSRNOG00000038619, Chmp7, Sorbs3, Dock9, Ano8, Borcs8, Rfxank, Sap30, Zdhhc2, ENSRNOG00000061436, Isca1,
ENSRNOG00000043288, Mir3566, Mtpap, Ss18, Diaph1, Sh3tc2, Mbd2, Nacc1, Kctd19, Lrrc36, Terf2, ENSRNOG00000060258, Dnaaf1, Zc3h18, Cdk10, Agt, Mrps30, Tmem212, Nudt6, Afg2a, ENSRNOG00000043466, ENSRNOG00000061118, Hapln2, Ltap1, Ubap2l,
S100a4, Cttnbp2nl, Trmt13, Sass6, Ptbp2, Cyp2u1, Tubb5, ENSRNOG00000052534, Egfl8, ENSRNOG00000054031, Snord48, Sapcd1, C20h6orf89, LOC120099045, ENSRNOG00000057124, ENSRNOG00000051397, Mical1, Cobll1, Itga6, Atp5mc3, ENSRNOG00000058345, ENSRNOG00000060187, Polr1b, Sirpb3, Cfap61,
Apmap, Dusp15, Tgif2, Src, Ppp1r16b, ENSRNOG00000058835, Adrm1, Magi2, Met, Klhdc10, Ssbp1, Tpk1, Y_RNA, Edem1, Sec13, Aicda, Lrp6, Rps20, Snord54, Zfp292, Smu1, Rnf38, Cldn19, ENSRNOG00000054370, Map7d1,
Trappc3, Smim12, Khdrbs1, LOC120103286, ENSRNOG00000060917, Dffa, Mrpl20, Noc2l, ENSRNOG00000055725, Ppm1g, ENSRNOG00000052618, ENSRNOG00000046615, ENSRNOG00000048912, ENSRNOG00000058083, Rhoj, Brf1, ENSRNOG00000054140, Dnajc14, Timm13, Mex3d, Wiz, ENSRNOG00000056811, ENSRNOG00000051635, Hcfc2, Alx1,
Mdm2, Ywhaz, Zfp706, Deptor, Tyw2, Rhpn1, Gfus, Sox10, LOC120094028, Trmu, Brd1, Ppp6r2, Adcy6, ENSRNOG00000060728, Csrnp2, Msantd4, ENSRNOG00000009255, Yipf2, Nectin1, ENSRNOG00000060536, Skic8, Tle3, ENSRNOG00000058023, Trip4, Leo1,
Wdr82, Acy1, Trex1, Trak1, Fyco1, Yju2, Zfp451, Txndc9, Map4k4, Ftsj1, Mageh1, Dmd, Rps4x, Utrn, LOC120098792, ENSRNOG00000053331, Slc2a12, Ice1, Adcy2, Snx9, Synj2, LOC120100221, Dll1, ENSRNOG00000052406, Zfp748-ps1,
Rpl28, Dact3, Tomm40, Zfp428, Ltbp4, Plekhg2, Timm50, ENSRNOG00000056353, ENSRNOG00000037360, Lrrc4b, Ptov1, Sult2b1, Luzp2, Nipa1, Chd2, Rlbp1, Furin, Rab30, Gab2, Rsf1, Ppme1, C2cd3, Clpb, Apbb1, Olfml1,
Eif3f, Eif4g2, Usp47, ENSRNOG00000059503, Pdzd9, Chp2, ENSRNOG00000060036, Adam12, Deaf1, ENSRNOG00000018061, Taldo1, Rnu6-81, Nap1l4, Gstp1, Banf1, Eif1ad, Mus81, Frmd8, Cdca5, Zfpl1, Mta2, Tmem132a, Zng1a, Rfx3, Brd10,
Uhrf2, Fra10ac1, Lcor, Arhgap19, Frat2, Entpd7, Scd2, Sema4g, ENSRNOG00000053954, ENSRNOG00000061339, ENSRNOG00000059398, ENSRNOG00000050512, ENSRNOG00000054610, Rars1, Mir7239, Cdc42se2, Cnot8, Arf1, Jmjd4, Snap47, Usp22, Ulk2, ENSRNOG00000042271, Tmem220, Ctc1,
Polr2a, Kctd11, Dhx33, Aspa, Slc43a2, Inpp5k, ENSRNOG00000051188, Omg, Evi2a, ENSRNOG00000021685, Heatr6, ENSRNOG00000027818, ENSRNOG00000059657, ENSRNOG00000060466, Nme2, Spop, Snf8, ENSRNOG00000055533, Msl1, ENSRNOG00000051343, Tmem101, Ftsj3, Psmc5, Slc16a6, Mtnap1,
Cpsf4l, Unk, Dus1l, Tex19.2, Ltn1, Mrap, Cfap298, Mir802, Cbr3, Vps26c, Gcsam, Tmem39a, Casr, Muc13, Ubxn7, Pak2, Tmem44, Cpn2, ENSRNOG00000036327, Dvl3, Ranbp1, Trmt2a, Rtn4r, Ydjc, Zfp358,
Hmgb1, Ubl3, Gsx1, Rnf6, Atp5mf, ENSRNOG00000061999, ENSRNOG00000054485, Zfp68, Zfp157, Gtf2ird1, Gtf2i, Vps37b, Denr, ENSRNOG00000056008, ENSRNOG00000056739, Gpn3, Fam216a, Mapkapk5, Ddx54, Rab35, ENSRNOG00000059703, ENSRNOG00000056163, Ulk1, Relch, Kdsr,
C13h2orf76, Dbi, Ccnt2, Elk4, Rbbp5, Nfasc, Prelp, B3galt2, Dhx9, ENSRNOG00000051559, ENSRNOG00000051025, LOC120096380, ENSRNOG00000057039, Nuf2, Ndufs2, Igsf9, ENSRNOG00000048479, Drc8, Psen2, Tgfb2, Mrps18c, Helq, Ythdc1, Slc10a4, Nipal1,
Klhl5, ENSRNOG00000040878, Slc34a2, Sod3, ENSRNOG00000059384, Add1, Fgfr3, Sfi1, Eif4enif1, Osbp2, Sec14l2, LOC134478783, C1d, Peli1, Rtraf, Rpl15, Thrb, Top2b, Rnase4, AABR07017838.1, ENSRNOG00000048578, Ajuba, LOC120097297, Cab39l, Trim13,
Ints6, Wdfy2, Mtmr9, Kctd4, Akap11, LOC120097256, Sugt1, ENSRNOG00000029808, ENSRNOG00000053876, Scel, Dct, Dnajc3, Rap2a, Rgr, Tspan14, U1, ENSRNOG00000039528, Mast3, Gatad2a, Psd3, Tma16, ENSRNOG00000013228, ENSRNOG00000041010, Cdkn2aip, Fat1,
ENSRNOG00000059962, ENSRNOG00000054214, Rbpms, Zfp703, Mrps31, ENSRNOG00000051884, Rasa3, Lamp1, Atp11a, ENSRNOG00000013618, ENSRNOG00000061488, Abhd13, Arglu1, Mir7654, ENSRNOG00000014648, ENSRNOG00000050485, Hnrnpk, B4galt7, Rnf44, ENSRNOG00000057010, Fam8a1, Nedd9, ENSRNOG00000056603, E2f3, Cdkal1,
H1f4, ENSRNOG00000049198, ENSRNOG00000047776, ENSRNOG00000041870, Ccny, Akr1c19, Hacd1, Abi1, Pdss1, Gpr137b, Kctd1, Zfp397, Rmp24, Polr2d, ENSRNOG00000020467, LOC120098360, LOC120098343, Hspa9, Matr3, Dnajc18, ENSRNOG00000054049, ENSRNOG00000054651, ENSRNOG00000059960, St8sia5, ENSRNOG00000045604,
Mbp, Psme3ip1, Rspry1, ENSRNOG00000042838, Anapc10, Abce1, Lcat, Wwp2, ENSRNOG00000043145, Hsdl1, LOC120098676, Cog2, Arrdc3, Adgrv1, Rasa1, LOC120101361, Map1b, Smim15, Elovl7, Ndufs4, Ugt3a1, Zfp622, Fabp12, Mrpl47, Ndufb5,
ENSRNOG00000038552, Wwtr1, ENSRNOG00000054441, Rapgef2, Fhip1a, Sh3d19, Dclk2, Rhbg, Lmna, Dpm3, Efna1, ENSRNOG00000054024, S100a3, Ca14, Hist1h4m, Dclre1b, Ap4b1, Lrif1, Kcna10, Abcd3, Dnttip2, Cfi, ENSRNOG00000052248, Gstcd, Mir1956,
Eif4e, Odf2l, Ccn1, ENSRNOG00000057834, ENSRNOG00000058696, ENSRNOG00000048828, Gabbr1, Atat1, ENSRNOG00000000816, Agpat1, Rnf5, Pi16, Zfand3, Glo1, Cfap410, Cabin1, Ube2d1, Ranbp2, Vps26a, ENSRNOG00000000413, Marcks, ENSRNOG00000051272, Cd164, ENSRNOG00000061978, Afg1l,
Cdc40, Wasf1, Nrarp, Entpd2, Mamdc4, ENSRNOG00000054612, LOC134478804, Gtf3c5, Coq4, Trub2, Mir219b, ENSRNOG00000049599, ENSRNOG00000038980, Neb, Arl5a, Nr4a2, Marchf7, Csrnp3, ENSRNOG00000056244, Nfe2l2, Cwc22, Dnajc10, Tmx2, Med19, P2rx3,
Ssrp1, Or10ag57, Fnbp4, ENSRNOG00000043204, Ehf, Caprin1, Chrm5, Knstrn, Gabpb1, Mal, Tmem87b, ENSRNOG00000053162, ENSRNOG00000055284, Btbd3, ENSRNOG00000058515, Zhx3, ENSRNOG00000014571, ENSRNOG00000056015, Znfx1, Snord12c, Rnf114, Adnp, Bcas1, Rtel1, Myt1,
ENSRNOG00000052727, Pclo, Sema3d, Phf14, ENSRNOG00000059175, Cav1, Cep41, Podxl, Zyx, Tcaf1, Gimap5, Pde1c, Avl9, Kdm3a, ENSRNOG00000042499, Lrrtm1, ENSRNOG00000055191, Pcbp1, ENSRNOG00000059100, Hdac11, Setd5, Zfp422, Ing4, Ano2, Ndufa9,
Dusp16, Pyroxd1, Sinhcaf, ENSRNOG00000006992, LOC120103228, ENSRNOG00000060950, Tox, Rab2a, ENSRNOG00000061754, ENSRNOG00000015004, ENSRNOG00000059141, Ccnc, Akirin2, Bag1, Chmp5, Dnai1, Fam219a, Gne, ENSRNOG00000055665, Frrs1l, Rgs3, ENSRNOG00000060176, Cdk5rap2, Ptprd, Lurap1l,
Leprot, ENSRNOG00000062308, Pde4b, AABR07049466.1, Oma1, Txndc12, Prdx1, ENSRNOG00000059272, LOC120103378, Mfsd2a, Sf3a3, Stk40, Ago1, Sfpq, Vwa5b1, ENSRNOG00000054390, Fblim1, Fbxo44, Ubiad1, Phf13, Ski, Nadk, Tmem278, Msh6, ENSRNOG00000052357,
Kif3c, Itsn2, Iah1, Pnpla8, Akap6, Brms1l, ENSRNOG00000051077, Nemf, Ppm1a, Sipa1l1, Ylpm1, Flvcr2, ENSRNOG00000044282, Angel1, LOC120093296, Vrk1, Zfp839, Crip2, Cdk2, Pmel, Tmem198b, Gamt, Plppr3, Hcn2, Hnrnpm,
Ndufa7, Rtcb, Nuak1, ENSRNOG00000058036, Tmpo, Cradd, Poc1b, Cpsf6, Usp15, ENSRNOG00000045681, ENSRNOG00000054306, Mars1, Mtdh, ENSRNOG00000046924, Baalc, Mrpl13, Mtbp, C7h8orf76, Mir151b, Them6, Hgh1, Mgat3, Tnrc6b, ENSRNOG00000041449, Rangap1,
Desi1, Xrcc6, Abcd2, LOC120093922, ENSRNOG00000058206, Arid2, Higd1c, Nr4a1, Atg101, Hnrnpa1, Chordc1, Carm1, St3gal4, Mir100, Vps11, Cd3g, Sh2d7, ENSRNOG00000017460, Fam219b, Arih1, ENSRNOG00000053265, Spesp1, Pias1, LOC120094514, Ppib,
Snx1, Nedd4, ENSRNOG00000061011, Fbxo9, Cilk1, Cdc50a, Lca5, ENSRNOG00000061827, Ephb1, Pcbp4, Ifrd2, Cdhr4, Clasp2, Mobp, ENSRNOG00000060074, ENSRNOG00000061710, Zfp105, Limd1, Tubb4a, Kdm4b, ENSRNOG00000045999, Rpl7l1, Cnot11, Slc39a10, Mob4,
Rftn2, Tyw5, Maip1, Clk1, Ccnyl1, ENSRNOG00000058926, Map2, Kansl1l, Mreg, Ptma, Gpc1, Rps17l2, Ndufv2, ENSRNOG00000058356, mt-Co3, ENSRNOG00000031979, Usp9x, Otud5, Vcf2, Gemin8, ENSRNOG00000036563, Pcyt1b, Maged1, Yipf6, Apool,
Nkap, Arhgef6, Kdm5d, Eif2s3y, LOC120093164, Nup43, Ust, Sf3b5, Ltv1, Cited2, Nhsl1, ENSRNOG00000012057, Ifngr1, Arhgap18, ENSRNOG00000053999, ENSRNOG00000053913, Rps12, Snord101, ENSRNOG00000060376, ENSRNOG00000057722, Exoc3, Cep72, ENSRNOG00000053323, Med10, Dcph1,
ENSRNOG00000055166, Mtrf1l, ENSRNOG00000059866, AABR07001435.1, Tfb1m, Arid1b, Sod2, Acat2, ENSRNOG00000054620, ENSRNOG00000024149, ENSRNOG00000051938, ENSRNOG00000060438, Smok2a, ENSRNOG00000030145, LOC120100285, ENSRNOG00000051787, Fam120b, Pdcd2, Prdm9, ENSRNOG00000048190, ENSRNOG00000060596, Leng1, Cnot3, Tfpt, Prpf31,
Trim28, Zbtb45, Zfp324, Zfp446, Zfp418, Zfp772, Zfp773-ps1, Zfp954, Zfp444, Epn1, Fiz1, Ssc5d, Kmt5c, Ppp6r1, Dnaaf3, Zc3h4, Tmem160, Ppp5c, Nova2, Vasp, Fosb, Polr1g, Ercc2, Ppp1r37, Zfp180,
Zfp61, Xrcc1, Arhgef1, Rabac1, Cic, Bckdha, Exosc5, Ccdc97, Egln2, Coq8b, ENSRNOG00000061318, Sptbn4, Ttc9b, Map3k10, Zfp36, Rps16, LOC120100461, Supt5h, Dll3, Eid2b, ENSRNOG00000019310, Nfkbib, Sirt2, Ech1, Psmd8,
Arhgap33, Proser3, ENSRNOG00000060188, Lin37, Lrp3, Gpatch1, Cep89, Faap24, ENSRNOG00000055070, Ccne1, ENSRNOG00000052041, Etfb, Klk6, Tbc1d17, Akt1s1, Pnkp, Ap2a1, Prr12, ENSRNOG00000062298, Flt3lg, ENSRNOG00000056212, Ruvbl2, Gys1, Ftl1, ENSRNOG00000057558,
Nucb1, Ppp1r15a, Plekha4, Bcat2, Tsg101, ENSRNOG00000050806, Nav2, ENSRNOG00000055821, Gabrg3, ENSRNOG00000058531, ENSRNOG00000059608, Lrrc28, Arrdc4, ENSRNOG00000060667, Hapln3, Mfge8, Abhd2, ENSRNOG00000035580, Zscan2, Sec11a, Tlnrd1, Arnt2, Cyp2c6v1l1, Folh1, ENSRNOG00000016848,
Tmem126a, Crebzf, Alg8, Kctd14, Ints4, Arrb1, Tpbgl, Neu3, ENSRNOG00000053276, Pgm2l1, Arhgef17, AABR07004891.1, Rrm1, Smpd1, Dennd2b, Tmem41b, Zfp143, Swap70, Ctr9, Pde3b, ENSRNOG00000061369, Gde1, Rexo5, Eri2, ENSRNOG00000061844,
Polr3e, Cdr2, Mfsd13b, Igsf6, Tnrc6a, ENSRNOG00000058825, Gtf3c1, Katnip, Xpo6, Atxn2l, ENSRNOG00000036713, Ino80e, Hirip3, Qprt, Zfp764, Zfp629, Bcl7c, Mir762, Fbxl19, Stx4, Ate1, Plekha1, Chst15, Mki67, Mapk1ip1,
Bnip3, Ptdss2, ENSRNOG00000055622, Cdkn1c, Dhcr7, Ighmbp2, Mrpl21, Kmt5b, Aldh3b1, Cdk2ap2, Tmem134, Aip, Gpr152, Rps6kb2, Kdm2a, Pc, ENSRNOG00000057099, Ccdc87, Ccs, Mrpl11, Rela, Pcnx3, Map3k11, Cdc42ep2, Znhit2,
Atg2a, Esrra, Plcb3, Ppp1r14b, Nudt22, Trpt1, ENSRNOG00000021177, Spindoc, Slc3a2, Snord27, ENSRNOG00000059148, Snord26, Wdr74, Nxf1, Tmem223, Ganab, Rom1, B3gat3, Eef1g, Asrgl1, Fads2, Fen1, Syt7, Tmem216, Dtx4,
Fam111a, ENSRNOG00000055431, Gnaq, ENSRNOG00000058389, ENSRNOG00000052861, ENSRNOG00000062156, Smarca2, ENSRNOG00000053506, Vldlr, Cd274, Sgms1, Lipa, Pank1, ENSRNOG00000053699, Fgfbp3, ENSRNOG00000051982, Rrp12, Morn4, Crtac1, Got1, Slc25a28, Cwf19l1, Bloc1s2, Hif1an, Lzts2,
Sufu, Pcgf6, Atp5mk, Smc3, Pdcd4, Fhip2a, Eno4, Dennd10, Grk5, Zfp950, ENSRNOG00000053702, ENSRNOG00000003151, ENSRNOG00000045696, Txndc11, Clec16a, Pmm2, Tmem186, Ubn1, Glyr1, Zfp597, Pdpk1, Tedc2, E4f1, Traf7, Snord60,
Ndufb10, Mrps34, Eme2, Lmf1, Chtf18, Rpusd1, Antkmt, Wdr90, Mettl26, Rab40c, Pigq, Luc7l1, Hba-a1, Nsg2, ENSRNOG00000053667, Bod1, ENSRNOG00000051385, ENSRNOG00000060453, ENSRNOG00000003977, Sh3pxd2b, Npm1, Ranbp17, Spdl1, Pank3, Mat2b,
Ccng1, Slu7, Ccnjl, Ttc1, ENSRNOG00000060998, Cyfip2, ENSRNOG00000054345, Gfpt2, Tbc1d9b, Mgat4b, Canx, Hnrnph1, Rufy1, Zfp354c, Zfp879, ENSRNOG00000032495, Zfp354a, Rad50, Irf1, Gm2a, G3bp1, Sap30l, 4930438A08Rikl, Sh3bp5l, LOC134480797,
Zfp39, Rnf187, ENSRNOG00000022725, Gjc2, Rasd1, Drg2, Llgl1, LOC120095435, Aldh3a1, Aldh3a2, Slc25a35, Aloxe3, Shbg, Fxr2, Senp3, ENSRNOG00000061913, Nlgn2, Tmem256, Gps2, Ctdnep1, Elp5, ENSRNOG00000057661, Phf23, Acadvl, Slc16a13,
Pld2, Slc25a11, Rnf167, Tekt1, Spns2, Ube2g1, Ankfy1, Shpk, Ctns, Cluh, Mnt, Mir22, Mir6326, Abhd15, ENSRNOG00000022502, ENSRNOG00000035537, Pitpna, Rflnb, Timm22, Abr, Phf12, Nufip2, Bltp2, ENSRNOG00000022657, Lyrm9,
ENSRNOG00000053262, ENSRNOG00000056575, Mir365b, Lig3, ENSRNOG00000021780, Dusp14, Aatf, Dhrs11, Ggnbp2, Chct1, Ppm1d, Cltc, ENSRNOG00000055718, Septin4, Tspoap1, Mks1, Vezf1, Msi2, Elobl9, Dgke, Pctp, ENSRNOG00000032558, Ankrd40, Mrpl27, Pdk2,
Kat7, Phb1, Snx11, Cdk5rap3, Prr15l, ENSRNOG00000052602, Srcin1, Psmb3, Rpl23, LOC134478777, Fbxl20, Psmd3, Med24, Nr1d1, Top2a, Acly, Odad4, ENSRNOG00000052682, Kat2a, Rab5c, ENSRNOG00000055548, Atp6v0a1, Coasy, Psmc3ip, ENSRNOG00000057955,
Arl4d, Dhx8, Dusp3, Mpp2, Tmub2, Fam171a2, Ccdc43, ENSRNOG00000059149, ENSRNOG00000062223, Kif18b, Mettl2a, Tlk2, Ern1, ENSRNOG00000051542, Snora50c, Snord104, Cep95, Ddx5, Nol11, Amz2, Prkar1a, ENSRNOG00000057482, ENSRNOG00000054938, Slc39a11, Cdc42ep4,
Kif19, Nat9, Slc38a12, Nup85, Prpsap1, Ube2o, ENSRNOG00000054872, Sec14l1, ENSRNOG00000049894, ENSRNOG00000002946, Usp36, ENSRNOG00000003148, Cant1, Cbx2, Eif4a3, Slc26a11, Sirt7, ENSRNOG00000060669, Myadml2, Lrrc45, Fasn, Cybc1, Narf, Qtgal, LOC120095754,
Rbm11, ENSRNOG00000060259, ENSRNOG00000059738, Atp5pf, Hemk2, Usp16, Sod1, Urb1, ENSRNOG00000059931, Eva1c, Paxbp1, Olig2, Ifnar1, Cbr1l2, Morc3, Chaf1b, Ets2, Mx2, Prdm15, Cpox, ENSRNOG00000031634, Impg2, Nfkbiz, LOC120095769, ENSRNOG00000060133,
Cd47, Dzip3, Cip2a, LOC120095737, Zbtb20, Gramd1c, Arhgap31, Poglut1, Timmdc1, ENSRNOG00000038951, Ndufb4, Golgb1, Sec22a, Ccdc14, Ropn1, Dynlt2b, Tm4sf19, Lsg1, Mb21d2, Fgf12, Tp63, ENSRNOG00000058711, Eif4a2, Dnajb11, Tbccd1,
Etv5, Liph, Ehhadh, ENSRNOG00000056559, Eif4g1, Abcf3, Abcc5, Hira, Mrpl40, C11h22orf39, Ess2, Tmem191c, Top3b, Dnm1l, ENSRNOG00000001834, Insr, Mcoln1, Pnpla6, Hsph1, Uspl1, Cyth3, Fam220a, Fscn1, Actb, ENSRNOG00000047489,
Ttyh3, Mafk, Zfand2a, Get4, Znf846, Zkscan1, Agfg2, ENSRNOG00000049592, Serpine1, Mogat3, Fis1, Ywhag, Tmem120a, Rhbdd2, Nsun5, Baz1b, Dnajc30, Bud23, Tmem270, ENSRNOG00000060196, Asl, ENSRNOG00000053790, Sumf2, Cct6a, ENSRNOG00000060882,
Slc15a4, ENSRNOG00000052704, Ddx55, Tmed2, Snrnp35, Sbno1, ENSRNOG00000058740, Ogfod2, Rsrc2, Kntc1, Anapc5, P2rx4, P2rx7, Arpc3, Cux2, Trafd1, Med13l, Spring1, Rnft2, Wsb2, Rplp0, Sirt4, Dynll1, Rnf10, Fam222a,
Kctd10, Sgsm1, Sez6l, Asphd2, Pus1, Golga3, Phlpp1, Clasp1, LOC120096423, Map3k19, R3hdm1, Ubxn4, Mcm6, Srgap2, Fam72a, Rab29, Tmem81, Pik3c2b, Adora1, Tmem183a, Mrpl42l1, ENSRNOG00000035961, Ivns1abp, Trmt1l, Swt1,
Tsen15, Rgl1, Npl, Glul, ENSRNOG00000054898, ENSRNOG00000062282, Tor1aip1, Angptl1, ENSRNOG00000056431, Rc3h1, ENSRNOG00000002896, Suco, Prrx1, Ccdc181, ENSRNOG00000057731, Uhmk1, Olfml2b, Atf6, ENSRNOG00000059725, Fcrlb, Usp21, LOC120096440, Ncstn, Copa, Fmn2,
Opn3, ENSRNOG00000060190, Sdccag8, Hnrnpu, Coq8a, Sde2, Cnih4, Eif3e, Fbxo28, Tp53bp2, Ccdc185, Lyplal1, Rrp15, LOC102548492, Rps6kc1, Hhat, G0s2, Cr1l, Idua, Glmn, Rpap2, ENSRNOG00000053826, Ibsp, Nudt9, Arhgap24
